Disease: type 1 diabetes mellitus 2
Species: Xenopus tropicalis
Database: Alliance of Genome Resources disease annotations
Description: A type 1 diabetes mellitus that has material basis in autosomal dominant inheritance of mutation of the INS gene on chromosome 11p15.5.
Identifier: DOID:0110741
Synonyms: IDDM2; insulin-dependent diabetes mellitus 2; T1D2
Parent terms: is a autosomal dominant disease; is a inherited metabolic disorder; is a type 1 diabetes mellitus
Evidence codes: IEA electronic annotation

Associated genes (4):
- hkdc1 (hexokinase domain containing 1): implicated via orthology, IEA based on Hk2 (Mmu)
- igf2 (insulin like growth factor 2): implicated via orthology, IEA based on Igf2 (Mmu)
- igf3 (insulin-like growth factor 3): implicated via orthology, IEA based on Igf2 (Mmu)
- ins (insulin): implicated via orthology, IEA based on INS (Hsa)
